Organism: Homo sapiens
Source: miRecords validated targets

Validated targets (3):
- CCND1 (cyclin D1): PMID 18931683
- BCL2 (BCL2 apoptosis regulator): PMID 18931683
- WNT3A (Wnt family member 3A): PMID 18931683

microRNA: has-miR-15a
